# Highly expressed in Fibroblast trophoblast

Organism: Homo sapiens
Source: miEAA, Cellular miRNAome Highly expressed mature

microRNAs (14):
- hsa-miR-26a-5p
- hsa-let-7a-5p
- hsa-miR-100-5p
- hsa-miR-10a-5p
- hsa-miR-10b-5p
- hsa-miR-30a-5p
- hsa-miR-99b-5p
- hsa-miR-21-5p
- hsa-miR-143-3p
- hsa-miR-92a-3p
- hsa-miR-22-3p
- hsa-let-7f-5p
- hsa-miR-27a-3p
- hsa-miR-222-3p
